negative regulation of plasminogen activation (GO:0010757)
Homo sapiens, miEAA, GO Annotations indirect mature

microRNAs (136):
- hsa-let-7a-5p
- hsa-let-7b-5p
- hsa-let-7c-5p
- hsa-let-7d-5p
- hsa-let-7e-5p
- hsa-let-7f-5p
- hsa-let-7g-5p
- hsa-let-7i-5p
- hsa-miR-1-3p
- hsa-miR-10a-5p
- hsa-miR-1205
- hsa-miR-124-3p
- hsa-miR-1252-3p
- hsa-miR-125a-3p
- hsa-miR-128-3p
- hsa-miR-132-3p
- hsa-miR-1321
- hsa-miR-138-5p
- hsa-miR-143-3p
- hsa-miR-145-5p
- hsa-miR-148a-3p
- hsa-miR-155-5p
- hsa-miR-16-5p
- hsa-miR-17-5p
- hsa-miR-182-5p
- hsa-miR-1827
- hsa-miR-190a-3p
- hsa-miR-1910-3p
- hsa-miR-192-5p
- hsa-miR-193a-3p
- hsa-miR-193b-3p
- hsa-miR-198
- hsa-miR-19a-3p
- hsa-miR-19b-3p
- hsa-miR-202-3p
- hsa-miR-204-5p
- hsa-miR-20a-5p
- hsa-miR-21-5p
- hsa-miR-211-3p
- hsa-miR-211-5p
- hsa-miR-215-5p
- hsa-miR-224-5p
- hsa-miR-23b-3p
- hsa-miR-2467-3p
- hsa-miR-26b-5p
- hsa-miR-27b-3p
- hsa-miR-297
- hsa-miR-301a-3p
- hsa-miR-3065-5p
- hsa-miR-30a-3p
- hsa-miR-30a-5p
- hsa-miR-30b-5p
- hsa-miR-30c-5p
- hsa-miR-30d-5p
- hsa-miR-30e-3p
- hsa-miR-30e-5p
- hsa-miR-3121-3p
- hsa-miR-3145-5p
- hsa-miR-3149
- hsa-miR-3163
- hsa-miR-3191-5p
- hsa-miR-320c
- hsa-miR-335-5p
- hsa-miR-3529-3p
- hsa-miR-3609
- hsa-miR-3612
- hsa-miR-3665
- hsa-miR-377-5p
- hsa-miR-379-3p
- hsa-miR-380-3p
- hsa-miR-3977
- hsa-miR-410-3p
- hsa-miR-411-3p
- hsa-miR-4257
- hsa-miR-4270
- hsa-miR-4276
- hsa-miR-4287
- hsa-miR-4302
- hsa-miR-4418
- hsa-miR-4441
- hsa-miR-4450
- hsa-miR-4458
- hsa-miR-4495
- hsa-miR-4500
- hsa-miR-4528
- hsa-miR-4537
- hsa-miR-455-3p
- hsa-miR-4637
- hsa-miR-4655-5p
- hsa-miR-4685-3p
- hsa-miR-4687-5p
- hsa-miR-4739
- hsa-miR-4756-5p
- hsa-miR-4768-5p
- hsa-miR-486-5p
- hsa-miR-487b-3p
- hsa-miR-491-5p
- hsa-miR-5003-5p
- hsa-miR-505-3p
- hsa-miR-509-3-5p
- hsa-miR-509-5p
- hsa-miR-519d-5p
- hsa-miR-548c-3p
- hsa-miR-567
- hsa-miR-5680
- hsa-miR-6086
- hsa-miR-615-3p
- hsa-miR-648
- hsa-miR-6499-3p
- hsa-miR-650
- hsa-miR-6511a-5p
- hsa-miR-6516-5p
- hsa-miR-657
- hsa-miR-6733-3p
- hsa-miR-675-3p
- hsa-miR-6754-5p
- hsa-miR-6756-5p
- hsa-miR-6766-5p
- hsa-miR-6777-5p
- hsa-miR-6809-3p
- hsa-miR-6825-5p
- hsa-miR-6832-3p
- hsa-miR-6833-3p
- hsa-miR-6857-5p
- hsa-miR-6882-5p
- hsa-miR-6887-3p
- hsa-miR-6889-5p
- hsa-miR-6892-3p
- hsa-miR-7-1-3p
- hsa-miR-7-2-3p
- hsa-miR-766-5p
- hsa-miR-8084
- hsa-miR-92a-2-5p
- hsa-miR-92a-3p
- hsa-miR-98-5p
- hsa-miR-99a-5p
